GO term: phosphatidylserine exposure on apoptotic cell surface
Species: Sus scrofa
Database: Gene Ontology annotations
Description: A phospholipid scrambling process that results in the appearance of phosphatidylserine on the outer leaflet of the plasma membrane of an apoptotic cell, which acts as an 'eat-me' signal for engulfing cells. Phosphatidylserine is exposed on the apoptotic cell surface by a phospholipid scramblase activity.
Identifier: GO:0070782
Synonyms: externalization of phosphatidylserine
Parent terms: is a plasma membrane phospholipid scrambling; part of execution phase of apoptosis
Aspect: biological process
Evidence codes: IBA biological aspect of ancestor; IEA electronic annotation

Genes annotated directly (6):
- PLSCR1 (phospholipid scramblase 1): involved in, IBA; IEA
- TRPC5 (transient receptor potential cation channel subfamily C member 5): involved in, IEA
- XKR4 (XK related 4): involved in, IBA
- XKR6 (XK related 6): involved in, IBA
- XKR7 (XK related 7): involved in, IBA
- XKR8 (XK related 8): involved in, IBA; IEA
